Organism: Homo sapiens
Source: TFLink, small- and large-scale evidence

Targets (5):
- CYB561D2 (cytochrome b561 family member D2)
- GMNN (geminin DNA replication inhibitor)
- NPRL2 (NPR2 like, GATOR1 complex subunit)
- ODR4 (odr-4 GPCR localization factor homolog)
- TPR (translocated promoter region, nuclear basket protein)

Transcription factor: TFDP2 (transcription factor Dp-2)
